# aortic arch 4

Organism: Danio rerio
Source: Alliance of Genome Resources curated wild-type expression
Aspect: zebrafish anatomy

Aortic arch that is part of pharyngeal arch 4. The paired aortic arch 4 arteries branch directly from the ventral aorta to the lateral dorsal aorta, and are retained as the branchial arteries providing circulation through the gills in the adult.

Genes expressed here (7):
- cdh5 (cadherin 5): (Hatching:Pec-fin, RNA in situ) PMID:20364122
- col15a1b (collagen, type XV, alpha 1b): (Hatching:Long-pec, RNA in situ) PMID:21044700; (Larval:Protruding-mouth, RNA in situ) PMID:21044700
- klf2a (KLF transcription factor 2a): (Hatching:Pec-fin, RNA in situ) PMID:20364122
- mir126a (microRNA 126a): (Hatching:Pec-fin, RNA in situ) PMID:20364122
- nkx2-5 (NK2 homeobox 5): (Hatching:Pec-fin, immunohistochemistry) PMID:28256502
- stat4 (signal transducer and activator of transcription 4): (Hatching:Pec-fin, immunohistochemistry) PMID:28256502
- tie1 (tyrosine kinase with immunoglobulin-like and EGF-like domains 1): (Hatching:Pec-fin, RNA in situ) PMID:28256502

Identifier: ZFA:0005008
Synonyms: AA4
Parent terms: is a anatomical entity; is a aortic arch; part of pharyngeal arch 4
